Organism: Homo sapiens
Source: Harmonizome dataset PFOCR Pathway Figure Associations 2024
Set type: pathway
Association: protein-pathway associations extracted from figures in published literature
Measurement: association by literature curation

Genes (11):
- ATF6 (activating transcription factor 6)
- BAX (BCL2 associated X, apoptosis regulator)
- CASP3 (caspase 3)
- CASP8 (caspase 8)
- FADD (Fas associated via death domain)
- FAS (Fas cell surface death receptor)
- HMOX1 (heme oxygenase 1)
- SRC (SRC proto-oncogene, non-receptor tyrosine kinase)
- STAT3 (signal transducer and activator of transcription 3)
- TNF (tumor necrosis factor)
- XBP1 (X-box binding protein 1)

Gene list: PMC10377916__F2
Revisiting Estrogen for the Treatment of Endocrine-Resistant Breast Cancer: Novel Therapeutic Approaches (Pathway Figure Optical Character Recognition, )
Study: PMC10377916
Link: https://pfocr.wikipathways.org/figures/PMC10377916__F2.html
